Organism: Homo sapiens
Source: ChEA3 tissue library, muscle
Content: genes co-expressed with the factor in samples of this tissue

Co-expressed genes (300):
BARHL2, RP5-862P8.2, SPDYC, CKMT1B, NKX2-1, ZIC5, CKMT1A, HMX2, RP6-24A23.6, IRS4, DLX4, EXO1, HOXD13, RPS2, NKX2-8, CDC7, MAP7D2, GSTM3P1, FANCI, CRYGD, GFI1, RFC5, CDC25A, DMBX1, RBM11,
SFTA3, NKX2-2, NUP210, FOXG1, GLA, FOXB1, NKX2-4, RADX, ZIC2, PRSS30P, PRDM13, RNF138, PDX1, FANCD2, FOXC1, CSNK1E, CDT1, USP1, NMU, AP000936.1, CARMIL3, SLAIN1, RPS4X, RP11-819M15.2, UTF1,
CBY2, CDC45, SMC1A, DHFR, FANCA, E2F2, CAMKV, PLAC1, TP73, PYGL, DTL, NUP205, NCAPG2, RFC3, BEX5, RP11-746P2.3, RDM1, MZT1, ERO1B, LARGE2, RNASEH2A, HOXD10, EEF1G, NUP62CL, PARP1,
CALCB, MYT1, BLM, SCML1, PMAIP1, GLB1L2, CD19, ASF1B, NCAPD3, MAD2L1, PRR14, MYBL2, H2BW1, RAD54L, CDC6, E2F6P4, AGK, RFC2, SMIM45, CDK2, BCOR, HMX1, HAUS6, BEND4, AC007919.18,
DDX12P, LBR, SCML2, KLRG2, ZBTB33, GLO1, RRM2P3, HEY1, TIMELESS, ZWINT, MAP7, EME1, ANKRD34B, RP11-599J14.2, DCLRE1A, MCM4, TMEM106C, RHBDL3, UPF3B, ALG6, HPRT1, DARS2, NUP133, ARF1, MCM3,
EN2, DDX11, NKRF, RPL36A, TICRR, PCNA, P2RX2, DUSP9, GRID2IP, HMGN2, SRP9, RAD51AP1, SYNGR4, SHISA8, MCM2, FOXRED2, RRP1B, SLC27A2, RPL4, YWHAE, RP11-22B23.1, AC091654.7, DONSON, PRELID1P1, ZIC3,
MAGEB2, CDCA5, COCH, NEMP1, ACAD11, PRC1, SP9, RECQL4, PRSS16, RAB6D, HDAC1, SEPTIN3, RPL39, FBXO5, PKMYT1, RBBP4, NUSAP1, RBBP7, FANCG, CHTF18, SLC25A35, LIG1, HOXB9, ERCC6L, DSN1,
RPL7A, TROAP, MIS18A, RUMY4, CASP2, MCM10, POU4F1, HMGN1, SNX10, EMX1, MAPK8IP2, MMD2, GRK6, SPINK2, RPA2, HOXA5, GINS1, ZNF24, FAM199X, SNRPB, PRPS1, RFC4, H1-0, CRYGFP, CLPSL2,
GPR160, FEN1, CCSAP, NCAPH, MOSPD1, GPR180, MCM7, BORA, RP11-889L3.4, CDK1, HBQ1, ESX1, SERBP1, PABIR2, TOMM20, GLDC, RPRD1A, RUMY2, RRM1, GTPBP3, INTS14, IQGAP3, CENPH, YARS1, ASNS,
HNRNPA1, SLC35B4, RHOXF1P3, PTGES3, RPSA, EDARADD, ZCCHC12, RAC3, GPR27, BRCA1, CCT4, POU3F2, POLA2, CNOT6, GLS2, FIGNL1, ATAD5, PHGDH, MAGEB18, LMX1B, POLE, ESPL1, NCAPH2, HMGN1P35, SASS6,
TCF19, PPP1R8, AD000091.3, RPL8, RNF40, PAX9, CENPU, PKN3, TCOF1, NUCKS1, CDCA7, RP11-423H2.1, TAF5L, GDI1, C1orf35, BEX2, CBS, ARRB2, XRCC6, TUBG1, SMC4, SDE2, MDC1, UBE2T, CKS1BP3,
POM121L2, FMR1, DEPDC1, E2F1, KIF22, CCDC117, RHPN1, FOXM1, ARHGAP19, HASPIN, ZBED10P, HOOK1, GPRASP2, ASNSP1, CCNE2, OTX1, CRHR1, MSH2, GEMIN4, ZNF503, PHF8, GMNN, BARX2, PRIM1, DIS3

Transcription factor: MNX1 (motor neuron and pancreas homeobox 1)
